lipid ubiquitination
Danio rerio, Gene Ontology annotations

The process in which one or more ubiquitin groups are added to a lipid.

Identifier: GO:0120323
Parent terms: is a lipid modification by small protein conjugation
Aspect: biological process
Evidence codes: ISS sequence or structural similarity

Genes annotated directly (1):
- rnf213a (ring finger protein 213a): involved in, ISS
